Organism: Homo sapiens
Source: ChEA3 tissue library, muscle
Content: genes co-expressed with the factor in samples of this tissue

Co-expressed genes (300):
CDH1, ESRP1, NDST3, VGLL1, MYO5B, GABRP, IRF6, VTCN1, PRSS8, RAB25, NECTIN4, L1TD1, MUC16, OLFM3, KCNH8, ABCA12, CASR, WNT6, NKD1, DSG3, ADAMTS18, COL17A1, OVOL2, KANK4, ARHGAP28,
PIK3C2G, SPINT1, GALNT3, KDF1, XAGE2, STXBP5L, INAVA, ACSM3, RBM47, PLEKHG4B, NOL4, PCDH11X, CDKL5, XKR4, MAB21L4, SLC5A12, RP11-313J2.1, XKR7, C1orf210, TFAP2B, NLRP2, SLC30A10, SLC6A14, CDH7, ADGRV1,
ANKEF1, OCLN, ATP10B, CGN, DLGAP2, LRRC55, SLCO2A1, PRLR, CABS1, TPTE2P2, PHACTR3, MMS22L, RGS13, USP6NL, SCD5, GRAMD2A, ARMC3, RAB11FIP4, TMPRSS11F, INTU, SACK1F, MARVELD2, PSD4, HHLA2, A2ML1,
AC026369.1, ANKRD36BP2, A1CF, HTR4, ZDHHC15, FSIP2, TMPRSS4, CTD-2311M21.2, FAT2, KSR2, SLAMF7, DPY19L2P2, IGFL4, CHRNA7, SVOPL, SLC44A3-AS1, CORO2A, PCDHA4, FBXO24, B4GALNT2, ACSM2A, RP11-308D16.2, ODF2L, POTEI, CRYBG2,
TRPC5, TMPRSS11A, MARVELD3, POU6F2, SLITRK6, WDR72, DDHD1, SACK1B, TBC1D32, ADAM18, KLF8, FGF13, ZC3H11D, TRPM8, ATXN3, PLCXD2, ZNF519, GNGT1, ABCC13, AMER2, RPAP2, PTPRVP, SFT2D2, FCRL5, ADAM28,
FCRL3, CYP3A5, IYD, CYP46A1, MIPOL1, PRDM7, TRAPPC3L, CEP43, HSD17B2, GRM8, MACC1, CPN2, SLCO1A2, RAD51AP2, KYNU, FAM241A, LRRK1, GRHL1, SULT1B1, SLC4A8, CHP2, HLA-DQA1, NOPCHAP1, DCDC1, HTR2C,
CFAP47, GABRB3, RP11-726G1.1, CFAP69, WDPCP, ANXA8, OPRM1, FRK, CCDC169, ST14, TMEM45A, TPTE, ZNF37BP, ASTN2, PKP3, WTIP, TEX9, CECR7, GSTO2, RP11-749H20.3, SPEF2, KIAA1328, OR11A1, RP11-465B22.3, LCLAT1,
MGAT4C, KPNA5, CCDC122, SUCLG2P4, ADAM2, PPIP5K2, HTN1, KLHL6, XRCC2, GOLGA2P5, STK33, CCDC148, ZNF83, ANKRD20A3P, GRAMD4P3, GRID2, ADAM32, KMO, GOLGA6L9, SCML4, ASB3, TBC1D8B, FAM135B, BLOC1S6, MTRFR,
GABRG3, SMAD2, ZNF445, UTS2B, SRD5A1, KLRD1, DNAH6, ABO, STPG2, ATP13A4, LRTM3, DELEC1, DYNAP, MAB21L3, DSG4, SCIN, HELB, SULT1C5P, ELF5, CSMD3, CA5B, ZSCAN30, EFHC1, CFAP92, GRM5,
SLCO1B1, ELAVL4, ANKRD18DP, SPATA6L, ZKSCAN3, GALR1, CYSLTR1, GXYLT1P4, ORC4, TDRD15, EFCAB6, RP11-64D22.1, NXNL2, MAGI2, FTO, RP11-226E21.4, HYDIN, CCSER1, RP11-124L9.2, ROBO2, ITK, TESPA1, ZNF480, PCDHA10, FAM111B,
NPAP1, SZT2, C12orf76, RP1-274L7.4, NLRP9, KCNV1, HHLA1, ABHD12B, ANXA13, PGBD2, CCDC125, CYP4A22, GABRG1, APOL4, REDIC1, GRIN2B, BAGE2, FRMPD2, FBXO15, CNGB3, CHMP1B2P, MORC4, SLC5A8, TMEM106B, DEUP1,
CFAP65, FAM228B, ANKRD20A8P, RP11-629F19.1, ST8SIA3, CFAP54, ZNF793, ZNF611, TMEM212, RP11-10O17.1, IQCF3, ATP5MGL, POU2AF1, NSUN7, AC008565.1, SLC35A3, EYS, C4BPB, MGAT4D, TCAF2, RP11-153M7.3, RGSL1, AL023806.1, ZNF493, ATP9B

Transcription factor: GRHL2 (grainyhead like transcription factor 2)
